# Cystic Fibrosis

Organism: Homo sapiens
Source: Enrichr library PhenGenI Association 2021
Set type: genes mapped to variants associated with a trait
Resource: https://www.ncbi.nlm.nih.gov/gap/phegeni

Genes (16):
AGTR2, AHRR, APIP, CEP72, HLA-DRB5, HLA-DRB9, MIR4456, MUC4, NDUFB8P3, RAB7B, RNU6-21P, RPS15AP34, SLC26A9, SLC6A14, SLC8A3, SLC9A3
